Relations of Homo sapiens GPC5 in curated interaction databases, through Pathway Commons

GPC5 interacts with BOD1 (IntAct) [PMID 32814053]; DCPS (IntAct/BioGRID) [PMID 21988832]; FAM117B (IntAct) [PMID 32814053]; FXYD6 (BioGRID) [PMID 33961781]; GPR179 (IntAct) [PMID 30282023]; HSPA5 (BioGRID) [PMID 33961781]; HSPG2 (BioGRID) [PMID 33961781]; MAGEC3 (IntAct) [PMID 32814053]; POU2F1 (BioGRID) [PMID 27465491]; PPP2R2D (BioGRID) [PMID 33961781]; RYBP (IntAct) [PMID 32814053]; SPCS2 (BioGRID) [PMID 33961781]; STXBP5L (BioGRID) [PMID 25002582].